Organism: Homo sapiens
Source: DisGeNET, all sources
Class: Disease or Syndrome

Score 0.3 or more (1):
GNAS

Score 0.1 to 0.3 (2):
PTHLH, PTH

Score below 0.1, mostly text-mined (19):
COASY, ASAH1, SOX3, PHPT1, GHRH, STX16, HDAC4, CFTR, GPC1, GPR35, MC4R, PDE4D, POMC, PRKAR1A, BRD2, VIP, HCAR3, STK25, GNAS-AS1

Disease: Albright's hereditary osteodystrophy
UMLS: C2931404
